Organism: Homo sapiens
Source: Harmonizome dataset JASPAR Predicted Human Transcription Factor Targets 2025
Set type: transcription factor
Association: target gene-transcription factor associations predicted using known transcription factor binding site motifs
Measurement: association by computational motif search

Genes (2500):
H4C15, H3C7, SLC39A13-AS1, OPN1MW3, H2BC4, CT45A8, IL3RA, TSPAN32, KRTAP5-7, DUS4L, CRB3, IFI35, IL32, TRIM6-TRIM34, RGPD1, CT45A10, COLEC11, SLC3A1, KLC3, GPAT4, KYAT1, WFDC11, PPIAL4E, STT3A, SGK3,
SLC61A1, RGL4, TRIM51, SNORC, CT45A7, TNFRSF17, CADPS, ANXA9, GALNTL5, TXLNA, KRTAP19-1, MEI1, ALG10B, PNPLA2, PALMD, CHGA, RGS18, DPP7, LYG1, CCDC9, AKR1C1, RNF7, CENPS-CORT, GFRA1, DGAT2,
PCDHB11, MPZ, LYNX1-SLURP2, ZNF714, CERCAM, SPATA9, CDPF1, UGT2B28, TNFSF12, NPNT, KRTAP5-4, FPR2, SYNPR, ZMYND11, TRIM49D2, TMEM52B, CLCF1, NFAT5, VNN1, SNUPN, ZNF736, CDK10, ZNF682, STEEP1, PPP1R2B,
KLB, ZSCAN4, TTC24, OXA1L, OR2H1, XKR3, PNKD, SPINK6, NUCB1, TPCN1, UQCRC1, FOLR2, OR5M3, PRAMEF26, KRTAP21-1, CYP11A1, PRPF38B, RASSF3, SEMA4B, SPNS1, MOGAT2, DMTF1, ZNF75A, ZNF284, CCDC74A,
OR7G1, CD200R1, COASY, TNFSF9, KRTAP10-11, SMOX, PCDHB5, BCO1, TANK, NLRP4, PLIN4, IL9R, PBX1, DEFB104B, LITAFD, MTRFR, FAM32A, LAMB4, GPHRA, FHAD1, CEP85, CA3, POLR2J3, AKAP17A, LTBP4,
NDUFAF1, CLN5, RPS11, MED12, RBM44, RNASE1, MEAK7, SERPING1, NLGN3, FYCO1, SPMIP10, LYNX1, VEGFD, MYL5, CCZ1B, CACNG8, PSMA6, PRR20E, SRSF11, LRRC40, MMRN1, MYH14, TOMM20, DNAJC15, CAPNS2,
TIGAR, CACNA1D, ASB17, NR5A2, BCL2L2, PRAMEF7, CPA4, POLR1A, PACRGL, SOD3, C1QTNF1, OR2T7, SLC3A2, TBCA, CATSPERB, TMEM102, WDCP, KRTAP5-1, ERICH5, TARP, OR1B1, OCLN, SEC14L3, KLHL28, ARTN,
SLC16A5, MAGT1, WDR73, NR1I3, COL26A1, MAP1LC3C, NSUN7, RBM5, RDM1, OR51A4, SLC35A1, H2AC11, RIC8A, COBLL1, IVD, AP5S1, CORT, ZNF114, IFITM3, ASB5, HAS3, DNAJB5, GALP, KRTAP21-3, LMOD3,
PHB1, CBLL2, CLDN25, RAB33B, OR11A1, ANKRD33, HNRNPM, ATP5MC1, TMEM167B, GORASP2, IFNA14, LAPTM4B, DHX34, SPMIP2, DRC10, RAD9B, VPS29, MTG1, TAF5, ZNF354A, HRH4, HLCS, UGT1A7, OOSP4B, CCDC152,
SRSF3, CEMIP2, TEX44, PCK2, SLC11A2, CD36, HHAT, BATF2, PRAMEF9, GMEB1, GSTK1, TIMMDC1, MYL6B, TPGS1, HSPB3, DEFB103B, FOXR2, SIGLECL1, ZNF90, ABRAXAS2, MDFI, SORBS2, SUPV3L1, OR56B4, PYDC2,
FYB1, CCDC80, MUSK, OSBP2, RNF138, ZNF879, PTCD2, REG1B, SQOR, OR1I1, CRCP, RRP1B, ZNF2, CRX, DEPTOR, OR4A5, RABGGTB, MTHFD2, DUXA, PLG, PRKD2, TMPRSS6, ZFX, DRG2, RFPL4B,
ABCA6, PRAMEF10, FSD2, LNCOG, SPDYE14, ISCU, SPDYE5, SPDYE21, DAND5, HIF1AN, ZNF737, SOAT1, NAPSA, VHLL, TBC1D13, MRPL45, TMEM9, PRR13, HERC3, MRPL13, IKBKE, DEFB106A, WDR43, GDNF, LRRC17,
PPAN-P2RY11, TATDN2, OR6A2, ACAD9, RGS20, IPO7, TOMM5, BBS2, MVB12A, BST2, ADH7, OR6C65, LDHAL6A, ZNF157, PTRH2, FRS2, BBS10, CCM2L, CLSTN3, USP47, PIAS2, UBB, TAAR2, MIX23, FAM13C,
OR5V1, GALR3, NPM1, SLC38A1, GTF2IRD1, SPAG1, USP43, FHL5, FAM234A, ZNF623, TTC38, FOXG1, CNPY3, FMO4, ARF1, KCNN4, MMP12, ARPIN-AP3S2, VDAC2, RSPH14, ADRA1B, PNOC, IL36B, OR4M2B, ANTXR2,
OR4K5, ATP5F1D, PLP2, MAST2, CRIPT, SASH3, MAMLD1, ATP5MGL, ZSCAN1, BRINP3, UEVLD, RAD51, ZNF738, AZU1, ITPRIPL2, PDHX, NELFCD, TEX19, UROS, SNX19, EGFL7, FAIM, TP53I13, RMND5B, LRRC15,
OR4C15, ZNF195, SHBG, OR8S1, PRMT1, SNU13, PELI2, DHTKD1, MIURF, PSMA7, EIF3I, GUSB, ATP1A4, BLK, PDE4C, NODAL, NTM, TRIM75, SAA4, FZR1, SPINT4, BANF2, SPATA17, TMED2, TRPV1,
TMEM156, FABP6, AGXT, PAPLN, RNASE7, TBC1D8B, ADIG, IL22RA2, BCL2L12, CDC42EP2, DOCK8, RGN, KLKB1, RIC8B, MARCHF2, SYT12, ENTHD1, MEPE, SCFD1, ZNF276, SERINC4, SERPINB3, PHF20, SRRM3, OR2AE1,
PRAC2, SPC25, RAC2, PPIAL4A, RAB11A, VAMP7, SNN, SERPINA9, PMPCB, OR2K2, ACOT6, OR2C1, OR7C2, OR4C3, MYH15, PLSCR3, SLPI, ARPC1B, SAXO5, OR52E6, TUBA8, CGN, KCNA10, ARMH2, CDKN1B,
PLCXD1, TLK2, TMEM225, OR2A1, SERF1A, SERF1B, TIMM8A, CARD16, NOX1, KDM4C, OR2T6, MMS22L, CHMP6, JAGN1, GPNMB, ITLN1, PLOD2, RND1, TPRG1, PNLDC1, SCUBE2, LSM5, AVL9, IL33, RPH3A,
BTBD16, TAF11L11, SLC38A11, TSG101, CPSF2, DBNDD2, RPAP1, ZNF483, MATN2, RSL1D1, KRTAP4-3, KLRK1, GAL3ST4, PSMB4, TSBP1, RDH12, SLC5A4, ENDOG, FUT2, OR13A1, OR2G6, RELB, HTR3B, RAB43, PRKCD,
CCDC117, OR51A2, SLC25A44, OR5C1, KRTAP10-4, TMEM67, SLC25A14, CLEC18A, CXCL17, CD3E, HMGN4, RGPD5, UTP25, RBP4, FOXK2, HNRNPCL4, MAT1A, IL18, OR52D1, ZFPM1, OR4L1, SBDS, IL22, ACP4, SSBP1,
PPM1N, SCGB1D1, SAC3D1, PAX1, DDA1, ELK4, SOCS4, OTUD3, RAB40A, AGTR1, KLHDC2, CLXN, PCDHB8, UBE2V1, COL14A1, CLEC4A, CD300E, HSD17B12, OR13C9, BCAP29, RANBP6, ADAM2, IKBKG, HSP90AB1, SELENOV,
ATP6V1E1, NANOGNB, WFDC13, NUP214, PKN3, CD276, ACSM4, TMF1, OR2T33, TARM1, ARL4D, ANKLE1, OR9A2, PDIK1L, OR10A7, SLC35G6, ATP13A3, MAGOHB, COPS4, DYSF, FICD, SLC30A6, TMEM150B, MYL12B, SPDYE2B,
SPDYE1, SPDYE2, DHX36, NUDT17, OR13C5, OR13C2, KRTAP9-4, APOL4, HLA-DMB, URAD, AK1, SYS1, SLC10A2, TERF2, ZNF492, SLC25A31, SPRYD7, PDCD6, TM4SF20, USP7, HSBP1, NMRK2, MINDY4B, SCARB1, ZNF547,
SPEM3, PRDX4, GIPC3, MRTFB, UTP11, LRRC53, TMEM63A, LONP2, ZNF561, SLC22A10, MAT2B, DNAJC7, TARS2, OTP, SEMG2, CCDC34, FAM180B, ZNF839, CYLC2, ADORA3, FBF1, ENPP1, OR4N5, FAAP20, LXN,
ARFIP1, FOSB, ZNF514, NPRL3, LYSMD3, ADGRV1, CRIPTO3, SLITRK5, AZIN1, MLLT11, GAR1, OR10G9, TRIM63, INTS8, GJD4, AAR2, ERAP2, RTP2, CATIP, MAPK14, RIPPLY3, NDUFV1, CT45A5, FLVCR1, IL17B,
SSMEM1, GSTT4, UQCC3, LLGL1, UPB1, UGT3A1, FKBP1B, SLC44A2, DPY19L2, PHKG1, ATP6V1G1, SEC23A, RSU1, TCEAL6, DHX9, OSBPL6, GZMM, DDX19B, KRTAP4-5, KMT5A, ASL, CASP5, SEC61A1, FHL2, UBE2V2,
CD163L1, LRRC4C, LYG2, GPR132, ALDH1B1, OR2A7, ZNF628, WWTR1, TSGA13, OR9I1, PLCB4, CDC20B, HDAC11, AXDND1, ZNF490, RBMX2, TMEM176A, TUNAR, TRPV2, RBBP6, OLFML3, ZP4, DUSP12, ZNF358, POLA1,
ANXA1, ACOT4, TRIML2, UBE2Z, LY6G6F, HMGXB3, LHFPL2, CEP295, RAD51AP2, SPTLC3, PSMA4, ZNF660, LHFPL5, CD96, ZNF705B, NAA35, TM9SF2, SLC38A5, IP6K2, TYW1, H1-7, ZNF66, KRTAP12-3, PRAMEF17, CLCN4,
MOGAT1, ATF7IP2, ACD, PLCB1, PEX26, HLA-DQA2, KRTAP5-2, SLC39A13, MPHOSPH9, CAPSL, IPCEF1, AP5Z1, PPIL3, NDST4, TRHR, KXD1, PDCL3, ZNF713, VIRMA, CASP4, TRMU, NIF3L1, LYZL4, SLC2A12, TTK,
CAMKK2, TSNAX-DT, SLC6A20, SLC25A38, RGSL1, TRIM28, PLBD2, SLC2A3, P2RY4, ANK2, ATG4C, KPNA6, LRRC30, SUPT16H, NUGGC, FBXL2, MBD3L2, SMG8, ALDH7A1, SP140L, ZWINT, KCNH5, IL1A, INO80C, TICRR,
MPC1L, MEX3C, SHOC2, PCDHB14, SPHK1, ZFYVE19, R3HCC1L, TRIM23, PTPN1, IFNE, LRRC8A, H2AC4, PLPP6, ODF2, RBMY1D, METTL6, NLGN4Y, PRMT8, DYM, AFF1, HSPB1, RBM14-RBM4, GPRC5D, SLC5A12, CD70,
CD5, SPDYE18, SCGB2A1, GOLGA6L22, ZFYVE27, GOLGA6L25, ENTPD6, ZEB2, NLE1, DNALI1, SPDYE6, GLYAT, MED24, SMIM20, CCIN, TMEM236, HORMAD1, METTL25, AMHR2, OR10G3, ZNF257, ZNF441, BAZ2B, CEP78, ZNF19,
SPATA24, SPON2, GARIN1A, MDM4, HEXIM2, AGAP6, ALDH3B2, STRIP2, MLKL, MIER1, DNAI4, CYBRD1, TSGA10IP, POU2F2, TMEM217, TMEM217B, VSTM2A, CIMIP1, KIR3DL3, CAP1, SGSM3, SERPIND1, VPS4B, IFNA17, IFNA16,
ARL17B, CYGB, MCEMP1, SUPT5H, RPS16, BUB1B-PAK6, AHSP, OVCH2, CASP10, TOR1B, RBM6, QTRT1, NAGK, DEFB121, POM121L2, OR5H15, ARHGAP33, CTBS, TAS2R5, ZFP37, NFXL1, POLR1B, UBASH3A, AURKC, RPA4,
BEX3, MELK, CEACAM6, RLIG1, IQCE, CHAMP1, PINX1, CST7, UTP14A, SH3BGRL, TENT2, PLAAT1, KAT14, TRMT44, KRTAP16-1, OR6Q1, ACSM5, TEX47, OR4C46, BCHE, MISFA, SGCZ, HIPK1, RLN3, PDPN,
KRTAP10-5, APOBEC1, KLHL3, HNRNPD, SOX4, NRBP1, ASIC5, IKZF3, TRIM22, RSL24D1, NDST1, BEST3, MTERF4, SYT9, NUBP2, MRPS10, PSMA3, PLOD1, DCAF8, KRT26, NXNL1, ZNF155, TEP1, ZFC3H1, CXCL5,
SH3GL3, CLPB, KRTAP22-1, CFLAR, PCBP4, PUM3, PPP1R8, L3MBTL1, PTDSS2, TSC1, OTULIN-DT, PMM2, RHOBTB3, THOC5, PGM2L1, H2BN1, RPS26, UPP1, CDC6, KCTD5, KAT8, PLEKHB2, ZCCHC3, NACA, TGFBR1,
NLRC4, MMP1, ZNF410, OR10S1, CPNE6, LIPH, ANGPTL7, MED12L, SEPTIN8, SRRM1, AGBL1, EYA1, ACER1, FAM216B, PRNP, CACNA1C, SRGAP2, FRMD4A, TMED7, OR10H4, PCDHB12, ZBED6, PRKAB2, ZC3H11A, ATP11C,
TSPAN1, ALPP, SPACA4, HAUS2, LRRC57, HDGF, BTNL3, MCM7, TPRA1, TMEM150A, USP39, LAMA4, RHBDD1, SLC17A1, SLC7A8, ZNF578, ZNF585A, SECISBP2, OR7D2, STK11, DTX4, SHOC1, SFRP4, VCF1, PTGDR,
ZFYVE16, PRDM2, VCL, FERMT1, GGT7, FAH, HDHD5, KPNA7, CELA2A, AMER3, OR14A2, MYL7, RNF148, ASAH2B, ZSCAN23, SNRNP35, IDS, OR1L1, ADAMTS15, WDR35, MUC17, VDAC3, TTLL2, PECAM1, EXOG,
KLHL15, CYP1A1, OSGIN2, PYCR2, CAPN3, FMNL1, PSMC6, ELP5, KANSL1, SPX, SMAP2, LRRFIP2, NANOS1, ATAD2, P2RX7, POF1B, PPARD, OR2T12, NR0B2, CSRP1, SET, TPRX2, PRKAG1, CDRT15L2, OR2M7,
SART3, SHLD1, GLRX2, GALT, SSBP3, OR51G2, NR4A1, SMAD3, SH2D3C, ZBTB45, APOOL, ZNF197, CCDC196, UXT, OR4D9, CXCL10, IFIT5, VWC2, DDI1, NEK6, SPATA31A3, OR4Q2, MDP1, RMND1, DCPH1,
FCN3, OOEP, DDX43, ST14, PPIAL4C, TUFT1, MRPL37, SLC22A8, TPD52L1, NPIPA8, TECTA, SGF29, TMC5, RNASEH2A, CORO7-PAM16, NCF1, MTLN, TTLL10, GPR160, GON7, MED18, TVP23C-CDRT4, SCRG1, SLC43A3, TACR1,
CTRC, TBC1D8, CNOT11, SPDYE16, NSD1, EXOSC3, RARB, RFPL4AL1, RFPL4A, BECN2, RAD54L, ZDHHC22, ADAM32, CASD1, SH3BP5, CFAP300, PIGV, MRPL40, HBZ, ZNF532, ATG101, TTC5, UPK3BL1, RPS21-DT, NXF3,
TSPO, CCNA1, PCBD2, SEMG1, PRKDC, MCM4, BAAT, OR2V1, BLOC1S6, DPT, SDR9C7, AJM1, OSTC, CBLIF, NICOL1, ZNF493, TMEM51, GPR108, TRIP10, DDR2, RUNDC3B, SERPINB4, TUBB6, RPL23A, FAF2,
LILRA4, GGT1, DAZAP2, ERAL1, KRTAP6-3, USP32, REC8, AIFM2, TOM1, RXFP2, MS4A6E, OR5M8, VPS41, USP46, ZNF331, PEDS1, TRIM54, ACSS2, IFNL2, ITGBL1, TMEM86A, CD1E, NAIP, S100P, WASF2,
KCNJ6, MBD3L4, SMAP1, RBM15B, POU6F2, NFKBIZ, TREML1, F12, TMEM109, NYX, NLRP8, KBTBD2, TUBB, WDR70, IFTAP, PLEKHF2, MROH7, UNC80, HAT1, IQCF5, PRKCB, ACSM2B, MS4A7, MS4A14, KLHDC7B,
PLA2G4F, CLEC1B, DNAH12, ARIH1, CCNT2, KLK6, RAB37, GNAT1, HIF1A, TRIM39, SMIM13, SCGB1D4, PVALEF, CDKN3, RIMBP2, POTEF, CCDC15, AQP8, EXTL3, AFF3, SCAMP1, IGSF1, MTRF1L, ARL14EPL, VBP1,
APOL5, MPP2, PPP1R15B, CWF19L2, STRIT1, NTF4, TSPAN16, RAB27B, SIAE, PXYLP1, SP140, SLC26A3, MEGF10, MRPS18A, PIH1D1, PLD3, OR52E8, KIFC3, NAE1, ABRACL, PCDHB15, TMEM207, VPS72, GPR55, ITGB2,
SULT1C4, FXYD4, TYRO3, DAB2IP, NRBF2, TMEM14B, TMEM35B, EIF3G, CCDC77, KDM5A, NUTM2D, NUTM2B, NUTM2A, KRT31, SEC23B, LRRTM3, ASH2L, PRAMEF33, IL1RN, ICAM3, TMEM63B, BRMS1L, MYH16, SLC6A4, CEP164,
PRKAR1B, COA6, USP14, ZNF135, SLC39A2, COX6A1, ABLIM1, ZDHHC5, TUBAL3, EFHC2, SAT2, NTNG2, HLA-E, ERC1, ISY1-RAB43, ZNF724, PTGIR, ADAMTS6, SCNN1G, HAPLN1, HMGB4, OR1L4, HTR3D, GPHB5, SLC48A1,
CNTLN, ZNRF1, ZNF761, ADAT1, ZNF534, RESF1, PAFAH1B1, FEM1C, GPAA1, LRRTM4, ATP5MK, TMEM79, ARHGEF2, DNAL1, MRNIP, LCMT1, MRPS31, PFKP, SERINC1, MRO, FMO3, SLC35G1, NUBPL, BASP1, UBA5,
STAU2, CASP1, SNAP47, OR1D2, OR1L8, ZNF224, FCGRT, MINPP1, CCR9, GINS2, PRPF18, VPS33A, HAUS1, MKLN1, ATP5F1A, KCNJ13, NREP, SPAM1, PCNP, SERPINA6, SPINK1, CLEC12B, SNRNP70, FKBPL, CFDP1,
NIPAL2, ZC3H11B, GYPE, LRFN3, ZNF799, HOXC12, SEC14L4, KLRC1, GALNT12, CLEC18C, RFPL1, PDLIM5, TIMM44, SLMAP, ZNF462, MOCS2, MTRES1, CCDC159, FSCB, TMEM191C, NCF4, CDCA3, PARG, DCUN1D3, ERI2,
LRRN4, ZEB1, NACA2, DYNC1I1, SLFN13, HSH2D, SLC7A11, ZNF273, FAM151A, FDX1, TNFRSF21, TMEM205, IKBKB, KCTD4, CMTM1, SEC22B, MRE11, DDB2, ANXA8L1, FAM110A, PCDHB4, NLK, WASL-DT, RNASE10, MS4A3,
ITGB4, TRAF1, CYP2D7, TSACC, SMIM14, MX1, PRPS1L1, CTAGE15, NSUN5, DCK, MAGEB17, AMPD2, PTCD1, ATP5MF, ATP5MF-PTCD1, ACACA, TADA2A, BPNT1, OR2D2, FCGBP, MUC19, OGDH, PRDM9, RNF41, RHOQ,
GTF2IRD2B, CCNI, KLHL36, LGR6, TSPO2, AXL, CER1, SMTNL1, GABARAPL1, TRAK2, EIF5AL1, HGS, DNAJC18, HTN3, HOMEZ, PPIAP39, HABP2, DLK1, FAM9C, MMP13, KIF22, AFM, APOA1, ITGAL, PLA2G1B,
AMY1C, ZNF821, SCLT1, SPMIP3, PKIG, AKT1S1, EIF2S3B, PUS7L, ELOVL3, SLC25A39, NOP58, OBP2A, MANEAL, NOTUM, PHF3, ETFBKMT, NASP, LIMS1, SGSM1, BTBD3, FHIP2A, OR52J3, NEU4, PI4K2A, SPATS2,
PDCL, KLHL6, LRCOL1, BRCA2, BBS12, GM2A, MXD1, IL36R, PRAMEF6, FUBP3, SDHAF4, CLEC4M, UTP14C, MFAP5, CPNE9, AARS1, SPATA31H1, LAMP1, BCKDHB, VPS53, HEBP1, H2AC6, AADACL4, ZIC1, UGT1A8,
KIDINS220, NDUFB6, TOE1, LIN28B, CASP8AP2, DPY30, OR4E2, MED7, APBA2, PLGLB2, CLEC6A, IL38, PRORP, FKTN, TIAM2, KRT17, NEK11, PLEKHO2, SUOX, ZNF766, TIA1, LY96, CALCOCO2, MMAA, NUP54,
KPNA5, AGR2, IL17REL, PNRC2, WNT2, RWDD2B, NUP85, SFI1, CSF3R, NCAPD2, EIF4EBP1, ZNF555, SMIM44, POLR3A, MRPL43, SENP6, SRP54, ARL14, CATSPER3, CLDN10, RPL26L1, MAPKAPK5, LOC102724652, SPINK13, ALOX5AP,
ICE2, RNASE3, RNASE2, UNG, CCDC70, USP17L3, USP17L2, USP17L8, SLC5A1, SPATA21, KRTDAP, ARHGAP1, BTBD10, TIMM22, GXYLT2, REPS1, ADIPOR2, GLIS3, CDC123, ESR1, SERPINB13, ABCG2, KRTAP9-3, KIFBP, ARRDC3,
BAMBI, PPT2, FER1L5, IPO11, NDRG4, DNAJC22, CLEC3A, ZNF875, YWHAB, ITIH6, TTR, GSTM2, PIGU, H2BC1, H2AC1, RPL3, CEP44, PRAMEF20, GABRB1, GABRA4, ASB8, GOLGA8O, NKIRAS2, LRRC31, SCGB1D2,
CDK5, SNX11, PTPRM, ITGA2B, CT45A1, PRP4K, RSRC2, ZNF770, TSPY10, DAW1, SNCAIP, PIGR, PRSS51, BTNL2, ZC3H14, ZNF160, USP1, THOP1, KRTAP4-8, PITRM1, OR5M10, DUT, PRAMEF4, SAXO1, METAP1,
ASCC2, RBBP9, FIGN, UPF3A, GNS, TET2, SUGT1, MAP3K19, ZNF345, FAM186B, MLPH, COQ3, TMEM219, PLAAT3, GP6, USP21, FERMT3, CCDC181, HPD, CASS4, OR11G2, NSFL1C, PLP1, GFI1B, PCCA,
OASL, KRT40, MYOF, IL10RB, TACC1, C1QTNF4, MEF2C, COX4I2, EIF3M, RAB25, TPH2, UBE2S, PLGLB1, RAD51D, NUB1, CEBPG, ZNF35, LZTFL1, THUMPD2, SRFBP1, SH3TC2, DUSP13B, DVL2, CHP2, ASGR1,
CLDN6, RPS21, COPS5, GUCA1C, CXCL11, SLC4A4, DENND4C, KRTAP15-1, CCL17, CORIN, SPC24, YAE1, PYY, NAGS, FBXO17, TGDS, NXF2B, FABP9, ERMN, TRIM77, ABCC2, INHA, CHMP4B, GNAL, EHHADH,
BPIFA1, IL1RAP, NR1I2, MED21, USP17L29, IFI44L, LGI1, CAPN2, CCDC185, BRI3BP, MGAT4A, OR4D11, BBLN, MYOZ2, SNAI2, SCEL, CROT, EDC4, FSCN3, FBXO16, SLC52A3, PRCP, VSIG2, SPA17, BMP6,
SYT16, APOC4, GPRIN1, LRRTM2, TNFRSF1A, SCP2D1, FIG4, ADCY7, CACYBP, VAMP8, GGCX, DDTL, NRXN1, BMP10, AGO4, ABHD3, NR2E3, BTBD2, WDHD1, DOCK3, RCL1, GOLGA1, SPAG11B, LRP12, CES4A,
PRSS57, HECA, AHRR, DNASE1L3, MLLT10, PCDHB2, SCCPDH, CHST4, ZNHIT1, METTL9, OR10A4, PRKCI, CUL4A, CLN3, LIPN, HTATIP2, MSH4, SLC4A8, EIF3E, EMC3, EMC2, BMAL1, SF3A3, SLFN12, TMEM165,
MEF2B, RFXANK, BORCS8-MEF2B, AGER, HTR2B, ATG16L1, IRAK3, MAGEC3, CHAF1A, LGALS3, KIR3DL2, SP100, ADH1A, MNDA, HEPHL1, FCER1G, SCGB2A2, CUBN, AKAP1, RAB26, OR5AU1, YJU2B, MS4A2, ANHX, VGF,
RASSF10, DOCK1, NOP2, FBLN2, SRSF8, FAM217A, ARMC5, MORC3, PCDH17, COL3A1, SH2D1A, GYPB, TWF1, ZNF676, CCDC73, SSX1, UBTFL1, EI24, UTP6, OR8G1, HUNK, KRTAP9-2, JCAD, UBXN11, PVR,
LNX1, RBAK-RBAKDN, COX7A2, MIA, OR5D14, C8B, IFNA7, IFNA10, CAMKK1, EBLN2, P3H2, OR2J3, IFIT2, OR2A25, ZC3H13, CCDC90B, PLA2G4C, EFCAB10, RWDD1, AIMP1, GLT8D2, LIPM, HCFC2, PROCR, POLR1E,
RSAD1, HMOX1, IFNG, GREM2, RFC5, FRRS1, FOLR3, LGALS1, TBC1D22B, AOC3, DDX20, GPR15LG, H2BC18, SPATA12, NUDT1, MRM2, UPK2, SNX21, TNNC2, CTAGE8, UGDH, GPX6, PLCD4, NUP155, DCBLD1,
FNDC9, NXF2, ZNF624, GEMIN6, SRSF7, ARID2, SPATA31C1, HPCA, PIP4K2C, TMEM140, GKAP1, BDKRB1, IFT46, TAAR8, SLC39A9, FNDC8, MRPL34, CD5L, NIPAL1, GAGE10, HNRNPH3, SLC9A1, ZBED8, PCDHB13, NLRP13,
RDH16, TSLIG3C, SMTN, ROBO2, RAB8A, SULT1C3, RNF8, ZIK1, OR2M2, RBM3, LAMTOR4, GOLGA8B, KIF18A, PRDX1, METTL15, LCA5L, TNFRSF19, CST8, GPR142, HERC4, NBPF12, IPO8, FAM177A1, OR9G9, PRRG2,
ZNF440, CTSW, SMG5, KRTAP19-5, BTAF1, SYNE4, MYBPHL, S100A11, TNFAIP2, ABCB11, TSSK3, CSP2, PCIF1, TBR1, RTN3, ANKS3, UGT1A9, MBD3L5, PAM16, DCAF4L1, SEC62, GLI3, DOK1, PROSER1, MMP10,
LUZP1, RNF13, FRZB, OR4C11, SPADH, PRAMEF11, CRABP2, PDE4DIP, ZNF91, GOT2, H2AZ1, OTOGL, RPTN, APOH, AREG, PTMS, ZNF700, STEAP2, TM4SF18, MTO1, SYTL1, EDARADD, TDO2, CSTA, OR3A1,
YJEFN3, BMP3, RMDN3, DEFA5, ZNF517, OR51B6, TMEM106C, EPHB3, CIBAR2, JCHAIN, ZNF689, ARMCX4, FABP2, TAS2R7, SLC22A12, PARP11, TBL1XR1, FAM151B, EXOC3L1, EIF2AK4, TNNI2, PIGM, GRAMD1C, HRK, SNAI3,
SYNGR2, SMN2, SMN1, SKAP2, PFAS, OR52E5, HTR3C, SPINK8, KDM4F, PSG9, KLHL38, CSF2RB, GOLGA7B, CIB3, COL12A1, LY6G6F-LY6G6D, SPATA31F3, RNASE12, CEACAM16, SMIM36, TRIM26, KRTAP13-4, SORT1, GEN1, IFIT1,
OR13H1, MAOA, ATP6V0E1, ZNF705A, AP1G1, ENSA, DEFB109B, KRTAP9-9, TSLIG3B, MS4A4E, LGALS7B, TAS2R16, UPF1, IL17D, ARL2BP, ARMS2, TPST2, THSD7A, ZNF670, ALKBH5, TOMM40L, IYD, ACSM6, FAM91A1, HM13,
NR2F2, LARP4, RPS3A, MTMR14, ARHGEF15, SMIM33, RDH8, PSMD11, IL13RA2, APOL6, SLC38A8, PCDHGA11, AOX1, FMN2, RPF2, NSF, MPDU1, PLAU, NPIPB3, NPIPB4, PSMG4, SNX15, MLH3, TRNAU1AP, SERTM2,
ZNF84, RPTOR, MTBP, ZYX, LIFR, GUCY2F, OR2A5, TCEAL4, AMOT, TRMO, TRIM25, FES, TIFAB, EXD2, YTHDF2, HSFY1, RPLP1, MINAR2, ZNF43, KLHL12, BRS3, MYCBPAP, NLRX1, RAB9A, AMMECR1,
GNG5B, FAM204A, CORO1A, DOT1L, MYADML2, PRL, GAS2L3, SETD9, SACK1A, ZSCAN5B, NXPE2, NAPEPLD, MTPN, HLA-F, KLC4, GLOD5, NPIPB15, CENPF, ZNF551, SENP2, PQBP1, DPF2, DTX2, ZNF771, PPP2R2B,
NMT1, RNF182, NRDC, SLC25A33, THAP1, ECD, ZNF30, TRAT1, NOL6, GRHL3, FAM185A, RPUSD4, SIRAL1, GDI2, TRAF5, ZNF554, ZNF852, PRR11, KIF5C, ZNF17, ZNF222, RBM4, OR52N1, FUNDC2, GAPDHS,
C1QTNF7, LYPD8, CAV1, SMYD1, SCIN, RRAD, ANGPTL4, ATP11B, UMOD, SLC35A5, BZW1, DMAC1, ST8SIA5, SCOC, PTPRB, TAF11L9, TAF11L7, TAF11L10, TAF11L8, KRTAP3-1, KRTAP13-1, CISD2, PPP1R27, TC2N, MCTS1,
PSG11, LRRC63, NECAP2, TOX4, LCE7A, CBFA2T2, SPPL2B, SLC25A41, LSM7, BLOC1S1, TRMT10A, MTTP, CREBL2, TCP11L1, MAGEB2, EIF2B5, CUL1, ELP3, ITGB5, DEFB107A, CDY2A, ALPG, GLYATL2, GABRA5, NLRC3,
PPIL6, THRSP, LURAP1L, RIOX1, HLA-DRB5, NFKB1, ZNF233, CCL7, ZNF443, STX12, THTPA, FRS3, BCAS3, TOMM6, CCDC9B, CFAP36, NUDT10, LOC124905743, MYO10, SCARA5, ATP5IF1, FSHB, SMR3B, BLOC1S4, ZNF853,
NFATC4, OR6X1, MILR1, PICK1, BRF2, OR10H3, DNAAF11, WDR13, TLR3, GPHN, IFNW1, LRRC69, GARIN2, ZBTB43, BCAN, PYDC5, EZH1, CPNE8, SSC4D, FAM246C, FAM246B, ALG1L2, TYW2, LIMK1, EXOC4,
FBXO7, RPN1, NKTR, TAF1B, ANO9, NIBAN3, XKRX, RPSA2, ZNF587B, ZNF26, ZNF221, MYO15B, NDUFS5, MB, IPO5, BLOC1S3, ZIM2, ACY1, NOXRED1, PEG3, MYD88, SNRPE, HVCN1, GADL1, UBA1,
SCNN1D, SLC19A1, ZNF763, MCCC2, MSX1, GPX8, SNX7, PET117, ZNF728, CDK15, ERP29, TAS2R1, PMP2, PPP4R2, LINGO4, ZNF350, INPP1, UGT3A2, RAP1GAP2, LHCGR, TAFA1, CTSL, RNASEH2B, KRTAP10-2, OCIAD1,
TRIM31, SPATA16, SCRN3, TNMD, POLR2F, UBXN6, CIRSR, ZNF774, IL20RA, CLDN22, FZD6, FYRD1, TM4SF5, CCDC144A, RTL1, ATP6AP1, TLR6, TAS2R40, NPPC, MRPL35, CCDC200, BCL2L15, ACSBG2, ATG10, GAPVD1,
VPS35L, KCNMB3, OGFR, POLR2J2, POLR2J, DACT1, DTWD1, FAM227B, WFDC3, PMEL, DNTTIP1, MPZL3, KLHL18, MRPL30, CFAP141, ITIH2, VPS11, ARHGEF5, ISG15, ADAP2, TEFM, ZNF479, PPM1E, OR6B3, ZNF569,
COXFA4, SWSAP1, UGT2B10, TM9SF4, IHO1, GLIPR1, ACOT8, CRHBP, P2RY12, LPIN1, BCCIP, FAABTP, UTS2, LRRC37A3, DDX60, SPSB2, RTTN, SPZ1, MYLIP, RPL3L, RFESD, GTF2I, NLRP11, ADCK1, MTF2,
NHERF2, CTNNB1, GOSR1, ACTN4, MRLN, MST1R, SOX13, CT47C1, CYP2B6, OR6C70, GMPPB, YIF1B, NIP7, CTR9, ACP5, CNOT6, ARPC3, FCGR3B, CPSF4, PI16, TRIB3, ZNF346, PCDHA7, UIMC1, DGCR8,
ZSCAN12, CIDEC, GDA, SKIC8, IMPA1, TRAPPC3L, COPS2, SPATS2L, NDUFA2, GNL3, CFC1B, LGALS14, FCGR2B, STOM, DEFB116, CACNB2, GLIPR1L1, CEP97, FAHD2B, GANC, UNC45B, TSSK4, OR12D3, ZCCHC8, TMEM260,
HDAC3, MFN1, MYL2, SVOPL, MS4A10, COG1, OR2A12, COG4, TMEM170A, ZPBP, OR52E4, OPTN, CCDC3, VPS37D, PDZD9, HMGCR, TCTN2, RNF224, MEIKIN, MEI4, BCL2L13, SS18L2, SEC13, ZNF22, OR10C1,
OTOA, COL6A5, GNA11, CREM, CDC23, BIRC5, AGMAT, RHNO1, RPS27, KRTAP4-4, CYP7A1, BUB1B, WFDC6, CALCRL, OR14L1, ANKRD1, TLNRD1, H1-8, EPHA3, XPO4, BBS1, SRP19, MIB2, CDKL1, DAG1,
CECR2, OR10G8, MICB, LRRC71, SPOCK1, ZNF735, KCNH8, TMEM91, ATF6B, MPV17, TNFRSF10B, IFI6, IL17C, FNBP1L, RPL32, ZFP69B, ANKRD24, CNOT8, MAN1A1, DET1, RCVRN, NAA25, OR51E2, ATOSA, OR51C1

Set: ZNF85
zinc finger protein 85.  (NCBI Entrez Gene Database, 7639)
Link: https://ncbi.nlm.nih.gov/gene/7639
